perinuclear theca
Macaca mulatta, Gene Ontology annotations

A condensed cytoplasmic structure that covers the nucleus of mammalian spermatozoa except for a narrow zone around the insertion of the tail. It shows two distinct regions, a subacrosomal layer and, continuing caudally beyond the acrosomic system, the postacrosomal sheath. The perinuclear theca has been considered a cytoskeletal scaffold responsible for maintaining the overall architecture of the mature sperm head; however, recent studies indicate that the bulk of its constituent proteins are not traditional cytoskeletal proteins but rather a variety of cytosolic proteins.

Identifier: GO:0033011
Parent terms: is a cytoskeleton; part of perinuclear region of cytoplasm
Child terms with annotated genes: cytoskeletal calyx (3)
Aspect: cellular component
Evidence codes: IEA electronic annotation

Genes annotated directly: located in, IEA (12):
- ACTL7A (actin like 7A)
- ACTL9 (actin like 9)
- ACTRT2 (actin related protein T2)
- CAPZA3 (capping actin protein of muscle Z-line subunit alpha 3)
- CAPZB (capping actin protein of muscle Z-line subunit beta)
- CCIN (calicin)
- CYLC1 (cylicin 1)
- CYLC2 (cylicin 2)
- FABP9 (fatty acid binding protein 9)
- FNDC8 (fibronectin type III domain containing 8)
- GSTO2 (glutathione S-transferase omega 2)
- WBP2NL (WBP2 N-terminal like)
